Organism: Homo sapiens
Source: Gene Ontology annotations
Aspect: biological process
Evidence codes: IDA direct assay; IEA electronic annotation; IMP mutant phenotype

Genes annotated directly (1):
- ALOX5 (arachidonate 5-lipoxygenase): involved in, IDA PMID:24282679; IMP PMID:31664810; IEA

GO term: leukotriene A4 biosynthetic process
The chemical reactions and pathways resulting in the formation of leukotriene A4.
Identifier: GO:1901753
Synonyms: eoxin A4 biosynthesis; leukotriene A4 anabolism; leukotriene A4 biosynthesis; leukotriene A4 formation; leukotriene A4 synthesis; LTA4 biosynthesis
Parent terms: is a leukotriene biosynthetic process; is a long-chain fatty acid biosynthetic process; is a ether biosynthetic process; is a fatty acid derivative biosynthetic process; is a leukotriene A4 metabolic process
